# PALBOCICLIB

Organism: Homo sapiens
Source: Harmonizome dataset DGIdb Drug Targets 2026
Set type: drug
Association: protein-drug associations by data aggregation and curation
Measurement: association by data aggregation

Genes (55):
CCNE2, CDKN2A, CDKN2B, CCND3, CCNE1, CCND2, RB1, SULT2A1, CDK4, CDK6, SMARCA4, SMARCB1, CCND1, PRKX, DYRK1B, NEK2, DAPK3, CHEK2, NRAS, PAK4, PIK3CA, MAP4K2, MST1R, PRKAA1, TAOK1,
CLK2, MAP4K5, BRAF, DYRK1A, ABCG2, PTEN, RPS6KA3, PRKD3, MAPK9, MAP4K4, LRRK2, ESR1, CHEK1, CDK9, CLK4, ROCK2, KRAS, CDK5, MAPK8, ERBB2, FGFR1, FLT3, PGR, ESR2, RET,
ABCB1, MET, ALK, TP53, CYP3A4

Link: https://dgidb.org/results?searchType=drug&searchTerms=PALBOCICLIB
